# astral microtubule anchoring at mitotic spindle pole body

Organism: Candidozyma auris
Source: Gene Ontology annotations
Aspect: biological process
Evidence codes: IEA electronic annotation

Any process in which an astral microtubule is maintained in a specific location in a cell by attachment to a mitotic spindle pole body. Microtubules attach to spindle pole bodies at the minus end.

Genes annotated directly (1):
- B9J08_005130: acts upstream of or within, IEA

Identifier: GO:1990734
Parent terms: is a microtubule anchoring at spindle pole body
